Gene list: neuron projection guidance
Species: Homo sapiens
Database: Harmonizome dataset GO Biological Process Annotations 2023
Description: The process in which the migration of a neuron projection is directed to a specific target site in response to a combination of attractive and repulsive cues. (Gene Ontology, GO_0097485)
Link: http://amigo.geneontology.org/amigo/term/GO_0097485
Set type: biological process
Association: gene-biological process associations from curated gene annotations
Measurement: association by literature curation

Genes (125):
RYK, EPHB2, SEMA4B, SEMA4A, NEXN, LGI1, PLXNA3, SEMA3E, CNTN6, SEMA3C, KIF5A, PLEKHG4, TNR, KIF5B, NTN3, LYPLA2, SEMA5A, PLA2G10, ENAH, OTX2, CDK5R1, EFNA4, ROBO2, DRAXIN, EPHB1,
EPHB6, SEMA6C, RELN, PLEKHG4B, EFNA3, RET, NRCAM, LGR6, OPHN1, CYFIP1, ARHGAP35, NIBAN2, LRTM2, KIF5C, NRXN3, EFNA1, ROBO3, EFNA2, NRXN1, CNTN1, EPHA5, KIAA1755, SEMA6D, EMB, NOTCH1,
EPHA8, SEMA5B, SEMA4F, DSCAML1, NELL1, EPHA3, PALLD, L1CAM, SIAH1, SEMA6B, SOS1, ROBO4, SEMA4D, FEZ1, DCC, CNTN2, PRKCQ, NFASC, TUBB3, SEMA3D, NEO1, USP33, CXCL12, EFNB1, DPYSL5,
UNC5C, IGSF9, SEMA4G, SEMA3B, EPHA4, PTK2, EPHA7, NELL2, MYPN, DSCAM, DAG1, SLIT1, SEMA4C, CYFIP2, SEMA3F, EPHB3, BDNF, EFNB2, POU4F2, SEMA7A, PTPRO, FEZ2, VASP, SEMA3A, KLF7,
EFNA5, EPHA6, GLI2, BOC, NOTCH3, RPS6KA5, NOTCH2, SLIT2, LRTM1, SEMA6A, SHH, ARHGEF40, MYCBP2, SCN1B, EPHA10, WNT5A, CNTN4, FYN, TRIO, ANOS1, ARHGEF25, EFNB3, SEMA3G, CNTN5, KALRN
